CHS1 (Saccharomyces cerevisiae): relations recorded in curated interaction databases

CHS1 interacts with CCR4 (BioGRID) [PMID 29158339]; COX20 (IntAct) [PMID 16429126]; ENO2 (IntAct/BioGRID) [PMID 16429126]; NAB2 (BioGRID) [PMID 19840948]; PGK1 (IntAct/BioGRID) [PMID 16429126].